PMC4748538-12864 2016 2423 MOESM5 ESM.xlsx-Add Fille 5D Comp Up-Reg genes-Unnamed 1
Homo sapiens, Enrichr library Rummagene signatures

Study: PMC4748538
Set type: gene sets mined from supplementary tables of open-access papers
Resource: https://rummagene.com/

Labelled up (29):
ACE2 ALDH1L2 ANGPTL4 ASNS ATF5 CHAC1 CNTFR CPT1A CYP2B6 DDIT3 FCGRT GNG2 KLF10 KLF11 KRT5 NEFH PCK2 PDK4 PIGZ PIK3CG RNASE1 SHF SLC25A34 SORT1 TC2N
TMEM50B TRIB3 TST UCP2
